Organism: Homo sapiens
Source: miEAA, miRTarBase mature

microRNAs (16):
- hsa-miR-548z
- hsa-miR-548h-3p
- hsa-miR-505-3p
- hsa-miR-615-3p
- hsa-miR-4803
- hsa-miR-548bb-3p
- hsa-miR-1266-3p
- hsa-miR-3186-3p
- hsa-miR-149-5p
- hsa-miR-4666a-5p
- hsa-miR-605-5p
- hsa-miR-548d-3p
- hsa-miR-4668-5p
- hsa-miR-7-2-3p
- hsa-miR-548ac
- hsa-miR-7-1-3p

microRNA set: ALYREF
